# intermediate filament (GO:0005882)

Organism: Danio rerio
Source: FishEnrichr library GO Cellular Component 2018
Set type: genes annotated to a Gene Ontology cellular component

Genes (16):
eppk1, ppl, ngs, gfap, zgc:172323, evpla, pkp2, pleca, dspb, narf, sack1hb, smtnl2, dspa, vmac, macf1a, inaa
